Organism: Gallus gallus
Source: Gene Ontology annotations
Aspect: molecular function
Evidence codes: IBA biological aspect of ancestor; IEA electronic annotation; ISS sequence or structural similarity

Genes annotated directly (6):
- P4HTM (prolyl 4-hydroxylase, transmembrane): enables, IBA; IEA
- JMJD4 (jumonji domain containing 4): enables, IBA; IEA; ISS
- HSPBAP1 (HSPB1 associated protein 1): enables, IBA
- ALKBH4 (alkB homolog 4, lysine demethylase): enables, IBA; IEA
- RIOX1 (ribosomal oxygenase 1): enables, IEA; ISS
- JMJD7 (jumonji domain containing 7): enables, IBA

Genes annotated directly: enables, IEA (24):
- PLOD2 (procollagen-lysine,2-oxoglutarate 5-dioxygenase 2)
- PLOD1 (procollagen-lysine, 2-oxoglutarate 5-dioxygenase 1)
- OGFOD1 (2-oxoglutarate and iron dependent oxygenase domain containing 1)
- ALKBH8 (alkB homolog 8, tRNA methyltransferase)
- P4HA3 (prolyl 4-hydroxylase subunit alpha 3)
- KDM1A (lysine demethylase 1A)
- ALKBH1
- EGLN1 (egl-9 family hypoxia inducible factor 1)
- TET1
- TET3
- ALKBH5 (alkB, alkylation repair homolog 5 (E. coli))
- EGLN3 (egl-9 family hypoxia inducible factor 3)
- KDM7A (lysine demethylase 7A)
- A0A8V1AGA3
- OGFOD2 (2-oxoglutarate and iron dependent oxygenase domain containing 2)
- ALKBH3
- TET2
- MINA (MYC induced nuclear antigen)
- FTO
- P3H2 (prolyl 3-hydroxylase 2)
- P3H3 (prolyl 3-hydroxylase 3)
- ALKBH2
- BBOX1 (gamma-butyrobetaine hydroxylase 1)
- P4HA1 (prolyl 4-hydroxylase subunit alpha 1)

Further genes annotated to more specific terms (26):
- ASPH (aspartate beta-hydroxylase)
- HIF1AN (hypoxia inducible factor 1 alpha subunit inhibitor)
- JMJD6 (arginine demethylase and lysine hydroxylase)
- KDM2A (lysine (K)-specific demethylase 2A)
- KDM2B (lysine demethylase 2B)
- KDM3A (lysine demethylase 3A)
- KDM3B (lysine demethylase 3B)
- KDM4A (lysine demethylase 4A)
- KDM4B (lysine demethylase 4B)
- KDM4C (lysine demethylase 4C)
- KDM5A (lysine (K)-specific demethylase 5A)
- KDM5B (lysine demethylase 5B)
- KDM6A (lysine demethylase 6A)
- KDM8 (lysine demethylase 8)
- METTL3 (methyltransferase like 3)
- METTL4 (methyltransferase like 4)
- P3H1 (prolyl 3-hydroxylase 1)
- P4HA2 (prolyl 4-hydroxylase subunit alpha 2)
- P4HB (prolyl 4-hydroxylase subunit beta)
- PHF2 (PHD finger protein 2)
- PHYH (phytanoyl-CoA 2-hydroxylase)
- RAD23A (RAD23 homolog A, nucleotide excision repair protein)
- RAD23B (RAD23 homolog B, nucleotide excision repair protein)
- RSBN1 (round spermatid basic protein 1 like)
- TMLHE (trimethyllysine hydroxylase, epsilon)
- TYW5 (tRNA-yW synthesizing protein 5)

GO term: 2-oxoglutarate-dependent dioxygenase activity
Catalysis of the reaction: A + 2-oxoglutarate + O2 = B + succinate + CO2. This is an oxidation-reduction (redox) reaction in which hydrogen or electrons are transferred from 2-oxoglutarate and one other donor, and one atom of oxygen is incorporated into each donor.
Identifier: GO:0016706
Synonyms: 2-oxoglutarate dioxygenase activity; oxidoreductase activity, acting on paired donors, with incorporation or reduction of molecular oxygen, 2-oxoglutarate as one donor, and incorporation of one atom each of oxygen into both donors
Parent terms: is a oxidoreductase activity, acting on paired donors, with incorporation or reduction of molecular oxygen; is a dioxygenase activity
Child terms with annotated genes: gamma-butyrobetaine dioxygenase activity (1); procollagen-lysine 5-dioxygenase activity (2); peptidyl-proline dioxygenase activity (11); histone H3R2 demethylase activity (1); histone H4R3 demethylase activity (1); histone H3K4me/H3K4me2/H3K4me3 demethylase activity (3); oxidative RNA demethylase activity (7); broad specificity oxidative DNA demethylase activity (5); histone H4K20 demethylase activity (5); peptidyl-histidine dioxygenase activity (3); [protein]-asparagine 3-dioxygenase activity (1); phytanoyl-CoA dioxygenase activity (1); trimethyllysine dioxygenase activity (1); histone H3K36 demethylase activity (9); peptidyl-aspartic acid 3-dioxygenase activity (2); DNA 5-methylcytosine dioxygenase activity (3); peptidyl-lysine 5-dioxygenase activity (1); histone H3K27me2/H3K27me3 demethylase activity (2); tRNA(Phe) (7-(3-amino-3-carboxypropyl)wyosine37-C2)-hydroxylase activity (1); peptidyl-lysine 3-dioxygenase activity (1); peptidyl-lysine 4-dioxygenase activity (1); peptidyl-arginine 3-dioxygenase activity (1); histone H3K9me/H3K9me2 demethylase activity (4); histone H3K9me2/H3K9me3 demethylase activity (4); DNA N6-methyladenine demethylase activity (1); 2-oxoglutarate-dependent tRNA 5-methylcytidine formyltransferase activity (1)
